GO term: monoatomic cation:bicarbonate symporter activity
Species: Canis lupus familiaris
Database: Gene Ontology annotations
Description: Enables the transfer of a solute or solutes from one side of a membrane to the other according to the reaction: monoatomic cation(out) + HCO3-(out) = monoatomic cation(in) + HCO3-(in).
Identifier: GO:0140410
Synonyms: monoatomic cation:hydrogencarbonate symporter activity
Parent terms: is a bicarbonate transmembrane transporter activity; is a solute:monoatomic cation symporter activity
Child terms with annotated genes: sodium:bicarbonate symporter activity (6); zinc:bicarbonate symporter activity (1)
Aspect: molecular function
Evidence codes: IBA biological aspect of ancestor; IEA electronic annotation

Genes annotated directly (3):
- SLC39A12 (solute carrier family 39 member 12): enables, IEA
- SLC39A14 (solute carrier family 39 member 14): enables, IEA
- SLC39A5 (solute carrier family 39 member 5): enables, IEA

Genes annotated directly: enables, IBA; IEA (4):
- SLC39A10 (solute carrier family 39 member 10)
- SLC39A4 (solute carrier family 39 member 4)
- SLC39A6 (solute carrier family 39 member 6)
- SLC39A8 (solute carrier family 39 member 8)

Further genes annotated to more specific terms (6):
SLC4A7, SLC4A8, SLC4A5, SLC4A10, SLC4A4, SLC4A9
